Organism: Homo sapiens
Source: Harmonizome dataset CTD Gene-Chemical Interactions
Set type: chemical
Association: gene-chemical associations by manual literature curation
Measurement: association by literature curation

Genes (53):
ABCB1 ABCB11 ADRB2 AR BCL2 BGLAP CASP9 CCL11 CCL17 CCL2 CCL3 CCL4 CCL5 CDKN1A CDKN1B CSF2 CXCL1 CXCL2 CXCL3 CXCL8 EPX H4C16 IFNG IGF2 IL13
IL1B IL4 IL4R IL5 IL6 LTF MPO NR1I2 NR3C1 NR3C2 PCNA PLA2G4A PPARA PTGES2 RELA RNASE3 SLC22A2 SLC22A3 SLCO1B1 SLCO1B3 SLCO2B1 SPP1 STAR TGM2 TNF
TP53 VCAM1 VEGFA

Gene set: Budesonide
A glucocorticoid steroid having a highly oxygenated pregna-1,4-diene structure. It is used mainly in the treatment of asthma and non-infectious rhinitis and for treatment and prevention of nasal polyposis. (Chemical Entities of Biological Interest Ontology, CHEBI_3207)
Link: http://ctdbase.org/detail.go?type=chem&acc=D019819
